Organism: Arabidopsis thaliana
Source: Plant Cistrome DAP-seq (O'Malley et al. 2016)
Assay: DAP-seq on PCR-amplified, unmethylated leaf genomic DNA
Peaks: 4267
Target rule: peak summit from 1,000 bp upstream to 200 bp downstream of the gene start

Genes with a peak near their start (1431):
AT2G22280, AT5G54970, AT1G21010, PGR5, AT1G79030, AT5G37480, PRMT3, AT1G62301, HPR3, AT4G05340, AT3G15180, AT1G04930, AT5G12100, AT5G14850, PCK2, AT1G10747, AT5G50360, BSK9, ARLA1C, MCT2, AT1G15830, AT4G27720, AT5G43410, OXA1, BSK10,
AT1G09575, MPK20, IGPD, AT4G01610, SK13, AT4G36210, AT1G71410, AT2G01010, AT1G26640, AT1G05070, AT4G34090, PAI2, HB16, AT3G09310, ARF16, AT2G16750, AT4G29390, AT1G30475, RSW10, AT3G41979, AT3G07025, PRA1.B4, AT2G36300, OEP7, XXT5,
Tic20-II, RBL14, AT5G18540, AT3G56260, ATZW10, AT3G15055, AT3G29300, FUT8, AT3G57470, ARAD2, AT1G71850, TRXF1, AT4G22350, AT2G20780, AT2G42300, AT3G03990, AT1G56080, AT3G01705, AT3G19470, ABCI21, APG8A, PRA1.B1, AT5G04170, AT1G32290, AT3G47341,
emb1473, AT5G03660, AT4G03610, AT5G60630, AT5G16460, GH9B8, TL29, AT4G10140, AT1G03022, PHT1;8, AT1G19970, AT5G39940, AT2G05260, AT4G38410, AT2G19630, AT5G20700, AT1G13820, AT1G50040, AT5G10910, AT3G52710, AT5G14050, AT4G39820, AT3G50925, AT5G14720, ATG8E,
AT1G51410, AT2G26135, PUB45, NodGS, AGP18, ROD1, AT3G10810, AT3G55930, SD1-29, PGL34, PDF1.5, AT1G73180, AT5G11980, AT1G15230, AT5G34829, AT3G59052, AT5G62660, AT3G02750, AT1G68770, AT3G01860, MPK10, AT4G26040, HAC5, AT1G55625, AT2G38690,
MPK3, AT1G24600, AT4G38560, AT1G61575, PFK2, GIK, AT3G60980, MGT4, AT3G42148, AT3G14390, CYP81D4, MENG, SHY2, MYBC1, AT4G09649, RHM1, AT3G07340, MAPR4, AT3G25060, AT4G03440, CER9, OVA5, AT5G14011, AT5G24650, AT5G23470,
ERF11, AT4G22165, PH1, AT1G01940, AT4G28990, AT5G14860, FRS6, PERK4, SGT, SRO2, MYB16, AT1G09580, AT1G31150, AT4G31030, AT3G63020, AT4G24170, AT1G55365, SCP2, PDIL1-5, U2.2, AT5G54300, QUA3, FHIT, SPA2, ARF18,
ASN1, RHA1, AT2G39420, AT3G06470, NCED6, GSTU6, COL3, AT1G64500, AT4G39345, AT1G04778, AT2G31725, MKK7, CSI1, LCR31, ZWI, NUDX1, AT2G20784, AT1G32928, AT1G23250, AT3G27630, ROPGEF11, BNS, AP4.3A, PAB6, AT4G16970,
AT3G52480, PAO3, AT3G29240, FBH1, NP2, AT1G07170, AT3G02290, AT1G75870, PHB3, MDAR1, WPP1, AT4G18030, OPR1, AT5G40500, AT1G67950, AT3G01630, AT4G10820, CAM4, FLA17, ATRER1C1, AT5G46025, AT1G21770, MRPL11, LHCB6, AT3G60730,
AT5G05570, PUB43, AT2G42320, RUB1, AT4G03460, AT3G10190, AT3G45638, APE1, AT5G20225, AT3G19274, AT5G02280, AT5G03990, ERL1, AT1G29720, POM1, AT4G34480, AT4G38401, CRK32, AT1G22470, AT1G13390, AT4G15460, AT5G35870, UBP6, AT4G32350, DHS1,
BAM6, AT2G16019, AT5G26220, PIPK10, RBL3, AT2G36140, AT4G00160, AT2G33051, AT2G47830, AT1G70220, AT5G20110, AGL30, CYP86A4, GUS2, SLT1, AT5G38720, AT2G44630, AT5G58100, CHR1, AT3G02250, AT1G80060, AT1G04970, GRP16, AT1G23201, CcdA,
AT3G19990, AT1G02330, AT4G14300, AT5G49138, AT3G30841, CLE16, AT1G72170, AT2G15695, AT3G15240, CDI, TAF12, AT4G22410, AT4G16215, AT2G24410, COL5, AT1G12064, AT5G17570, IQD23, OPT8, AT1G29290, ENODL17, AT1G19980, YUC7, UMAMIT44, AT3G13686,
DI21, AT5G55220, HCF107, emb2742, AT1G76380, UMAMIT2, AT5G41850, AT4G01023, SOL1, AT4G38092, AT1G04910, AT2G46520, AT5G64480, AT5G53260, EXPA12, AT3G46050, AT4G13615, AT3G05510, VIM1, AT3G22230, AT4G31480, AT3G48490, AT1G38950, RANGAP1, AT2G14070,
AT1G27210, AT3G13335, COX6B, AT2G37585, AT2G41470, AT4G30100, RAP2.6, AT4G16008, LST8-1, EMB2219, PYL7, AT4G11870, AT3G45443, AT1G53530, AT1G60900, CML37, AT3G09550, AT4G27560, AT2G07687, AT4G29735, ABCB9, COS1, AT1G48698, ATK1, AT4G36010,
AT3G42150, AT1G18490, AT3G26115, AT5G55855, LINC2, AT2G46915, AT3G55680, RAS1, AT3G27640, DGR2, AT1G16520, EYE, AT5G66310, AT1G23220, PK1, AT3G03847, AT5G34780, AT5G49525, AT3G43290, AT5G67630, PIFI, SWC2, RLK, GATL3, AT4G31460,
GRF10, AT1G76640, FLA15, AHG1, CESA2, ABCG5, CLPC1, AT3G60780, AT3G08890, AT3G46070, AT1G78760, AT3G15251, AT2G34530, TCP17, WRKY7, CDT1, ENODL14, MIF3, AT4G16140, MMH-1, AT1G12470, XCT, AT3G47830, AT3G04890, AT2G36145,
AT3G17460, SBP3, AGG3, AT3G60710, KT1, MYB12, ATS1, AT3G41762, NATA1, AT5G40860, AT5G54830, AT1G10865, AT2G47844, AT3G61827, NEK3, AT2G40233, AT3G59068, AT5G56140, AT4G18440, AT5G44540, AT4G02655, AT3G26110, AT5G06440, BAS, ATB BETA,
AT1G77122, AT4G38260, AT1G55000, AT3G48460, ALMT9, AT2G01680, AT3G18282, AT3G44950, AT5G52980, AT2G28600, ST2A, AT5G50423, WRKY51, CMPG2, cycp3;1, RPE, AT5G10110, UBC12, AT1G77840, PSBQA, GLIP6, ADS2, ZFHD1, AT3G18310, HGPT,
AT5G25070, ARR3, PPa4, AT5G27990, AT1G71828, AT5G03810, C4H, SCAMP2, AT1G29470, CRK42, XTH8, SUT2, HK3, AT3G55940, AT3G09410, PPa5, AT3G13740, CRF8, AT4G35730, AT5G23950, TLP2, TIC, GCL1, AT2G34300, AT3G56120,
OEP16-1, AT5G44230, AT1G70640, AT1G49250, AT2G47710, AT4G34310, AT4G14090, AT5G49555, AT3G15395, POLA3, PIA1, AT5G61240, AT4G01410, RABA1g, BSK3, SUS2, KDTA, TRX5, AT4G08330, CK1, GH9B7, PSBO1, GTE7, COPT3, AT4G12600,
AT3G52285, AT5G02615, AT1G19680, RR10, AT4G15840, AT3G07350, AT4G05270, AT3G17400, AT4G19140, AT2G46535, AT3G02645, AT5G39410, ABCG12, AT1G76954, AT1G24320, MSR1, HSFA3, AT2G30350, AT1G29790, CWLP, AT3G50682, GAUT15, AT2G34970, SERAT1;1, EMB1865,
AT5G01170, AT5G42120, AT3G04600, AT5G61412, VIP2, NRS/ER, RIN1, AT4G29690, AT3G43490, AT1G75860, RLK902, AT3G18880, AT4G15830, GDU6, AT1G71940, AT4G39795, AT1G80380, AT3G10180, AT1G52510, CLE43, LPA3, AT1G47655, AT3G01572, COB, AT2G25697,
ABCA8, AT3G43280, AT2G08986, AT2G42270, RPL3B, ADK1, GolS3, AT5G01710, AT4G07965, ROC3, FPF1, BZO1, AT5G60990, AT2G24945, AT3G07200, AT2G21640, ATCHR12, AT4G17718, AT1G13370, AT5G64320, AT5G20160, AT1G13930, AT1G76050, ATX1, EXPA16,
AT2G17972, AT1G76065, AT5G63100, AT1G11850, AT1G06148, AT4G07380, AT2G38100, AT5G40790, AT5G58450, AT5G37990, AT4G31470, CNI1, AT5G60240, AT1G53340, AT1G30930, AT4G20290, AT5G05180, LUL2, AT2G03565, AT2G01023, DL1B, AT3G61829, AT1G31240, AT5G40620, AT1G75810,
YY1, AT3G62620, HAL3A, EMB93, AT5G05310, CCD7, AT3G17152, MIR158b, AT1G78780, AT4G14530, FU, AT3G09860, UVI4, AT1G08710, SPL1, AT1G61850, PDV1, AT1G13780, AT1G60525, PHT3;1, ENODL19, AT3G17720, AT1G62330, AT1G79570, AT5G54850,
AT1G31760, AT1G22830, AT2G37580, AT5G57310, AT2G36895, AT3G14870, TPPI, AT1G57630, AT2G46120, AT4G23730, AT5G01595, PHT3;3, STOP1, AIRP2, AT1G71420, AT5G01712, AT1G21528, EXP3, AT5G47290, HKL3, AT2G25130, AT4G18500, AT3G06145, CYP706A1, WRKY26,
AT1G11230, AT2G02780, FZR3, AT1G02960, UBP17, CEV1, BGLU3, AT1G48690, SYP32, SDH4, ISPD, AT3G04854, PUX3, VPS46.1, CEL5, AT4G36960, AT3G01720, BSK7, AT4G25660, AT3G21460, AT1G51720, AT4G28920, AT1G71370, AT1G26270, AT4G20840,
AT1G19190, CLH1, AT3G50860, AT3G60270, CKX7, AT1G21050, AT3G56590, AT3G07910, STT3A, AT2G44640, AT1G04670, AT1G17630, emb1692, XIB, RAD23A, AT1G78620, SPL12, GATL2, AT4G00840, AT3G13500, FAD6, AT5G64710, MEE50, AT2G17970, EIR1,
Tic20-I, AT3G49370, AT5G66060, AT2G37020, IBR10, sks5, AT3G14880, RWA2, PI-4KBETA2, CLE14, AT4G16748, GAUT9, AT3G44800, NDL3, HTB2, AT3G25573, CESA1, AT5G15280, AT1G04945, AT1G77420, AT3G53930, AT3G04350, AT2G32350, POP1, MSR2,
AT5G13200, AT1G71690, AT1G19230, AT5G05300, AT1G23180, AT3G45770, AAT, TSA1, UMAMIT43-psi, AT4G04925, AT4G33945, AT2G20250, GRX480, MRH2, AT5G56940, AT3G54625, AT4G36032, ADR1-L2, AT3G09430, AT3G09540, AT4G13110, AT3G16710, MEE34, AT3G12260, EMB3143,
AT4G02420, CLC-D, AT1G68568, AT2G47610, CLE41, AT5G53590, AT2G28730, AT2G38365, NF-YC1, AT4G19190, bHLH093, LIP1, GDPD4, TBL23, CESA5, ZAT, AT2G43490, AT4G03443, RALF23, CYP71B10, PERK14, AT3G17130, BCA5, AT1G12440, AGP17,
STP6, AT3G09440, SLK1, AT4G32342, TIM17-1, PLA-I{beta]2, GAPB, RABH1d, TOP3A, RTNLB13, PDE331, AT1G60380, SNRK2.5, AT4G16380, ILP1, RFC3, BBX21, AT4G09560, AT4G29000, AT3G54802, AT2G44040, MEE26, AT4G30097, EMB1789, HTA12,
AT3G04920, AT4G00890, EXO84B, AT3G61826, AT1G55950, AT1G36150, IQD16, AT4G34960, AT5G01970, RECQ4A, AT5G41950, AT1G15825, AT2G27750, AT2G24560, FBW2, ATA20, AT1G79600, AT4G30040, CAT5, AT5G62060, PAO5, AT4G39170, AT5G28442, AT3G50845, AT1G15240,
CYP96A5, AT1G08890, AT3G10930, AT2G47020, VHA-A3, AT5G03030, AT1G76970, AT4G09150, AT3G27025, 2-Cys Prx B, LBD9, AT5G63130, AMK2, RHL41, AT3G01730, AT1G68700, AT3G26950, MLH3, AT5G45920, AT3G27120, AT5G16010, AT3G13175, AT4G01400, MAPR2, AT2G21690,
EDA3, AT5G53588, AT1G11125, AT1G47271, AT4G34412, AT5G05100, AT2G28625, FZL, AT5G54855, AT2G22900, XXT4, GIF3, PME38, AT1G36095, AT2G46490, AT4G23500, TBL2, AT1G04200, AT3G22421, AT3G57790, AT5G39370, AT1G65070, AT3G48550, AT3G01325, SPPL5,
GH9B18, AT3G30200, AT1G75710, AT1G71760, FHY1, NUDT6, AT3G19630, PHOT2, AT3G03890, AT2G40004, CRR21, AT4G14360, TIM13, AT5G01740, AT5G67455, MCM4, AT5G63690, AT1G27135, AT4G22580, ATL43, ACD1-LIKE, AT4G08760, AT4G20080, AT2G20635, NDF5,
AT3G45880, AT4G21140, AT2G21700, AT3G47800, RIBA2, AT3G09585, MORF6, AT1G62422, ChlAKR, AT2G32070, HAP6, AT1G77780, AT3G18535, AT5G48360, RABH1a, MIR169f, emb1129, AT4G13010, AT2G45161, AT2G15860, PP2CG1, AT4G38080, AT5G16210, AT5G41450, AT2G01720,
AT5G50020, MLO5, AT5G66240, AT1G27000, SAUR26, UBP18, AT4G35519, MGT7, AT4G25386, AGF1, AT3G60410, AT3G05300, EMB2279, AT4G20210, AT2G14255, AT1G62333, AT5G56670, AT1G16680, AT5G01780, AT2G36090, AT5G22820, AT1G02070, GulLO1, AT4G11440, AT2G20590,
AT1G16840, SDE5, UGT89B1, PERK12, GALS1, AGL75, PAD2, AT3G53170, AT3G25805, AT5G65880, AT1G78560, KCO3, DEAR3, AT4G29120, OFP12, QUA1, AT3G51130, SNRK2.1, EMB2730, KUF1, AT3G15630, AT5G08390, MUR3, AT4G10130, AT3G41768,
AT3G25880, AT2G40600, AT4G10270, AT4G03480, B160, NCRK, AT3G03852, AT2G41760, AT3G06778, AT4G01200, SGT1B, AT5G11960, AT1G73940, AT3G22070, CYP76C2, AT1G14450, AT3G24190, AT2G39520, UCC3, AT1G01230, AT5G65445, AT4G32640, AT4G11270, AT1G05080, AT1G01930,
FLA18, DHDPS1, AT4G12890, AT5G16235, AT2G23118, AT3G06640, NKS1, MTHFR2, AT5G25800, AT3G07010, AT4G21740, AT5G12270, AT4G18520, IQD18, AT2G41225, PAPS3, CNGC10, AT1G49140, AT2G13440, AT1G76020, AT3G57570, AT3G18870, AT5G04267, HAT14, AT2G39530,
AT2G02510, PRA1.G1, AT1G71530, PSAE-2, AT5G42895, AT1G72530, AT2G44340, AT5G18525, AT4G38405, AT5G51900, AT4G12240, ERD10, AT5G38670, AT3G28330, AT5G42200, AT3G18670, MTO3, MIR172b, AT1G18486, AT2G28720, AT4G18530, AT1G30800, NFS1, AT4G28930, AT5G35180,
AT2G40760, AT5G37550, VAB1, AT1G55040, PYD4, AT1G75460, MIR849, AT3G04780, SEN2, TIFY7, AT1G78280, AT1G20132, AT1G23600, BZIP25, AT1G17620, AT2G24780, AT1G23970, GLR2.3, AT2G42170, AT5G39581, AT5G39580, AT3G50790, AT1G11640, AKRP, PDE312,
DPMS1, ATARCA, AT2G46290, AT1G06880, AT2G10602, AT5G66540, AT3G17920, AT5G40720, AT4G19130, AT1G27890, AT1G52630, AT4G34415, AT4G07950, AT1G19960, AT2G34700, PDC3, AT5G40310, NUDX26, AT1G25320, AT5G02960, AT1G77830, AT4G02555, AT1G56270, AT1G07030, AT3G47070,
AT3G26700, CHR8, DPA4, AT4G38090, AT5G16160, AT5G24580, AT2G44210, NP3, AT1G33170, AT4G02820, AT3G01850, AT2G42920, PIRL8, AT3G57780, AT5G54720, RPN8A, GONST2, DIC3, AT5G39365, scpl50, AT3G26930, RBP45A, AT2G42290, APRL4, HVA22D,
ABCB1, IQD3, AT3G56270, AT4G09340, AT2G40200, AT4G12290, AT1G77750, SDHAF2, AT4G19890, ABCB16, PRA1.B2, AT3G26080, AT3G08810, RAD23C, AT1G76185, GH9A1, AT1G66360, AT5G47300, ATVPS33, AT3G61200, AT5G63350, AT2G45780, NCED2, AT3G02740, CLV3,
LEW3, AT2G21385, WHY3, GSL1, AT3G45965, AT3G58360, emb2444, AT1G28650, AT5G27980, AT3G17430, PMM, AT5G66840, IPT2, NDL2, AT2G38870, AT2G22420, AT1G56085, AT5G01790, PREP2, AT4G08691, SPHK2, AT3G01620, GSA1, AT4G23030, AT1G78040,
AT2G16020, AT1G71430, AT2G31410, AT1G78010, AT5G23110, SUVR4, LUP1, IAA20, AT5G02450, AT5G22340, MMD1, AT4G13990, AT5G35960, AT4G17260, AT3G09980, AT2G32415, AT3G19520, AT4G22360, TUA6, AT3G04140, AT4G39952, SVL4, AT3G44798, AT4G03100, AT5G61490,
AT5G15581, AT5G61400, AT1G77880, AT4G39570, LARP6a, ATB' GAMMA, AT2G11623, AT3G50270, AT5G57300, SEC15A, PTP1, AT5G04710, TBL1, PEX5, AT1G53345, AT1G12500, AT1G74370, AT4G33060, AT4G24790, AT5G38730, CXIP1, ARC5, AT4G35725, LOH1, AT3G22180,
AT1G08165, MYB25, AT2G42450, AT4G34180, AT3G41761, AT3G18680, AT1G76960, AT4G20220, AT1G11540, PA200, AT3G15480, SUN1, LSU3, AT5G17830, AT1G03350, AT5G10340, CCD1, WIN1, AT2G42955, AT5G49580, ZFP8, AT4G31430, AT2G15345, EXPB3, GLDH,
HBP5, ATMAP4K ALPHA1, AT5G49110, AT1G73050, MTO1, AT4G14730, AT2G01422, NIMIN-2, EMB3135, MRLK, UGT71B6, AT1G48590, AT3G06150, AT1G13350, AT2G33280, BIOF, AT2G39415, AT4G26095, AT1G15970, AT1G74240, GILP, PP2C5, AT2G41610, LRS1, BIN4,
CYP718, EXLA2, AT1G32950, CLPP6, AT1G55630, AT3G52105, SPP, ELC, TPR3, AT1G11220, AT4G19410, WIH1, SPS2F, AT5G03980, AT4G14096, AT3G19500, AT5G22620, AT1G73320, AT3G06770, AT5G47380, MST1, AT5G22090, HFR1, AT1G26650, FAD5,
AT1G74929, AT4G16980, AT1G32420, AT5G49280, AT2G27630, MES6, AT4G30780, TEX1, ABCI19, CINV1, AT1G67280, AT3G06160, AT5G33280, SCI1, AT2G41600, AT4G34272, EDA4, AT5G14370, AT5G63410, AT4G14290, AT1G20580, AT1G05860, VDAC4, MEE44, ROS3,
BHLH100, CYCP4;1, GAUT1, HVA22E, AXS2, AT5G10900, SQS1, AT5G22490, AT3G56670, SYP61, AT4G25020, AT1G03020, AT3G20390, AT2G11462, FACE2, MYB64, AT1G18680, AT4G22650, AT3G13594, AT2G22795, AT2G47720, AT3G02700, TLP-3, AT3G32036, SPDS3,
AT3G06330, AT1G11380, AT4G29400, AT2G41178, EDA8, AT3G32160, AT1G68340, AT4G34220, AT5G50500, ASHR2, BIO1, AT4G39838, SHH2, TOM3, WRKY58, NF-YB3, AT3G10060, AT3G10440, UBP7, AT1G65080, AT3G10439, AT4G06744, CPB, AT2G19310, TAR1,
AT1G01350, AT5G18850, AT4G30150, AT5G45910, AT1G48325, STOMAGEN, NAGK, AT2G33550, ENODL7, AT3G49990, iqd2, AT3G18250, AT1G49150, AT5G25080, AT5G23430, PPC4, PGPS2, UDG4, AT1G08870, AT3G49230, BGAL3, AT3G24780, MEF9, AT5G16200, AT4G02040,
HEMD, AT2G33655, AT3G14890, MIR835, AT4G39810, AT3G13800, TOR, HPL1, NRAMP2, AT5G06810, EC1.4, AT2G33175, AT5G03000, UNE2, OMR1, AT3G03880, AT5G17150, WIP3, AT3G61770, AT3G23300, NTRB, AT3G13840, AT5G22875, AT2G47850, LSU1,
PDF2.1, RKP, AT1G73750, AT4G28550, RHA3B, AT3G02640

Regulon: AT4G31060 binding targets
Family: AP2EREBP
Product: Integrase-type DNA-binding superfamily protein
GEO sample: GSM1925047
